# OV-90

Organism: Homo sapiens
Source: Harmonizome dataset Klijn et al., Nat. Biotechnol., 2015 Cell Line Gene Expression Profiles
Set type: cell line
Association: gene-cell line associations by differential expression of gene across cell lines
Measurement: gene expression by RNA-seq

High expression (808):
THAP7-AS1 SNAP29 HIC2 PI4KAP2 CENPE TMEM191A PI4KA NUDT9 ZNF74 CRKL PI4KAP1 LZTR1 CDH26 THAP7 KLHL22 MED15 RIOK3 EIF5A2 IDH1 SCARF2 GALNT4 RMC1 POC1B-GALNT4 NECTIN2 RCAN3
CACHD1 OSBPL3 CABYR LOC100506985 GCNT1 LRIG3 LGR4 FZD5 SLC35D2 KCNJ13 SUSD1 TLN2 YME1L1 REP15 SS18 HMGN3-AS1 DNAJC22 SLC7A7 MIR4741 UGGT2 C5 EXOC6 ARHGAP21 LIN7C MKLN1
FABP5 PON2 VAPA MTHFS PDSS1 ST20-MTHFS ZFAT-AS1 SEC23IP STXBP4 SGMS1 GDPD1 MBNL2 NFE2L2 MORC4 ZFPM1 LCA5 BPNT2 TFPI ENTPD5 HSD17B11 ZFAT KLF3 RBBP8 KIF18A CFP
B4GALNT3 SLC3A1 HPSE ISOC2 FUT2 FUNDC1 KLF3-AS1 MYL12A PDIA4 PLCXD1 WAC FUCA2 HMGN3 SLC4A1 PPP5C OSBPL1A GXYLT1 AVEN INPP1 MEIS2 TNFSF4 TMED6 SPATA1 PTPRH PCYOX1
DPH6-DT NDFIP2 ADD3 ANGPT2 RDX MAP4K3 NAPG ABHD13 RAB18 SPTBN1 HINT3 PLEKHA4 UST JCAD TMEM45B ATP9B SEL1L3 RGS5 ARHGAP42 SLC9A3-OT1 PRCP MCFD2 DIAPH3 GASK1B LAPTM4B
DNAPTP3 ZDHHC7 PRR15L SOS1 MMD SLC35D1 SH3BGRL2 MBOAT1 DEF8 CYSTM1 DDX3X TMEM260 ADD3-AS1 ENKUR VASP FKRP APOC1 CSF1R CMBL CASK NIPA1 PTGR1 ATP11A FBXL3 PCYT2
FCGRT H2BC4 IMPACT RPS6KA3 CASD1 EXOC6B PLAC8 CELA2B SPACA6 CLCN4 MANSC1 USP33 DZIP1L LOC100506071 MIR4754 SLC9A3 ZBED1 EMC10 YTHDC2 SAE1 ATP5PO DBR1 TES NPC1 PDHX
H2BC12 ZNF468 AURKC LRFN1 TENT5A IFT88 PKP2 B3GNT1 NPB CLN5 RUNX1 TEAD2 WASL LMTK2 C3orf52 PHACTR2 MAMSTR PRKCI RFK IFT25 XKR8 CLTRN DOLPP1 COCH AGBL3
FKBP1B SPPL2A APIP RAB8B PRKAR2B MGST2 AMOT H2BC11 UBTD2 CLPTM1 PCSK6 LOC100294033 CCDC34 HES1 C1S DNAJC3 RETREG1 GARIN5A VRK3 AOC3 ITSN1 SKIL NRG4 SLC9D1 DYNLT3
RPL23P8 HTATSF1P2 PUDP CEBPA FKBP11 SMCHD1 GGCX APOE SNX7 NDUFV2 MECOM CAPRIN2 ZNF888 FAM169A RAB43 PBLD SLC46A1 LMBR1 CALM2 NUDT4 SMPDL3A TXNDC12 MID1IP1 CHUK BLTP3B
AGFG1 C2orf72 HACD3 CYCS ERCC8 ADAM9 PNKD NYNRIN SPATA7 AMHR2 EPHA4 CENPBD1P ZNF784 SLC10A5 LRRC17 GLUD2 DNAJB6 PSMC2 IMMP1L ECT2 NKPD1 ZNF321P LOC390937 PDIA6 TLE5
DLD SP3 PLCB1 BEND3 FRK TRIM17 RCHY1 ARHGEF1 CD302 UGDH GNG5 SLC7A2 DHRSX SMAD5-AS1 PGCKA1 EML4 ZNF816-ZNF321P PLEKHM3 MEST SGCE PARPBP LDAH SCP2 TRAPPC2B WAC-AS1
ADAM32 EXT2 TMTC3 TMEM245 TSPAN12 KDELR1 ABI1 TYRO3 FTL STPG4 TOMM40 RPS6KB1 TCAF1 DNAJC15 ERP44 RALGPS1 MOSPD2 TM9SF2 MFSD8 TTC39C SLC37A3 OBI1 DMAC2 CTDSP1 SEMA4G
SLC8B1 LIPH KIAA0513 APLP2 SPOPL TTYH1 SNORD23 TUBGCP3 ATP2C1 HGD SPTAN1 IDE FCER1G DIS3 ATP7A LRCH1 CD2AP AQP11 MDK ZNF761 TSPAN3 RGL1 TMEM160 COX11 RPSAP9
CYTH2 MEGF9 EPB41L5 MASTL INAVA NOX1 CAVIN4 AACS ACOX2 ME1 PAQR5 ZC3HAV1 C1RL-AS1 ZDHHC20 NUB1 GYG2 NAALAD2 VMP1 LRP5 RAB35 MYRF FZD4 ZNF565 PNMA2 HEXB
OTUD1 WDR11 KLF5 SERPINI1 CRY1 PLTP ACOX1 TRIM24 LAG3 ANKRD26 ELP4 CAMK2D USP54 SHBG PDIA3P1 LRP6 PSMD8 ITPKA CCNE1 C12orf75 SNX4 CADM4 POC1B SEPHS2 LRCH4
TGDS ZNF638-IT1 TRERF1 H2BC17 TMED5 CEMIP2 RALGAPA2 PLEKHB2 ZNF865 TMEM144 KLB WASHC4 LIN54 MAP2K6 ATP6V1C2 VTN LYSMD4 HHEX RBMS1 ZNF764 UBR3 FBXO3 EDEM3 SH3D19 GSKIP
EVI5 RPGR NFE2L1 SLC1A1 DPY19L3 SPSB1 ZNF28 GALR2 GLTPD2 SMC5 MTMR2 PDIA3 SLC35D4 ARRB2 LRTM3 SLC22A23 TMC7 DNAJC24 SAMD13 OIP5 RBP5 NR2C1 CEP192 ZFYVE9 RHPN2
SPIRE2 FIZ1 NUDT4B KDM6A NDUFC2 EFNB2 NCAPG2 METTL15 ADGRV1 LMO4 STK38L EIF1AX MIR4749 SLC39A5 TRNP1 EEF1E1-BLOC1S5 CLIC1 H2AC7 TCF7L1 ABHD16A NDUFB2 EBPL ST3GAL2 FMO5 UQCRFS1
ENC1 SGMS2 PROS1 MCU SMURF1 ACER3 LONRF3 SMIM15 MIR4701 HSPA5 ZNF813 CCDC69 LOC100128979 PDCD2L KITLG EMC7 H3C4 PLB1 TNNT1 ENPP1 ACTRT3 SARS2 IQGAP2 GRHL3 FAM135A
SMARCA1 GBP2 YES1 WWC2 PMCH KYAT3 FHAD1 NACA4P NDUFA3 ANXA4 GEMIN7 MMP15 SYT2 GPX2 GOLM1 MESD H4C8 SLC25A13 EEF1E1 DPP8 PPM1L ARHGAP18 LOC399900 NPC1L1 PPM1N
SURF4 SELENOP LRRC74BNL AKAP9 CHN2 SULT1A1 TMEM147 TVP23C UBXN2A CCDC152 ONECUT2 ETFB PYROXD2 SLC25A40 SH3RF1 IL6ST TIMP1 FGF18 SYNPO SLC17A5 POLR2J FUT4 B3GNT7 CHML SRI
HSP90B1 PRR11 ACBD5 BORA FAIM H2BC6 ATP8B5P MPZL3 VKORC1L1 QSOX1 ZNF17 NAGPA-AS1 CD55 ZFAND6 POGLUT3 ORC4 OPN3 ZNF137P C1R ATP1B1 TST MRPS18C SULT1A2 EID2 AP2A1
INTS2 ORC5 ETNK1 CCDC126 SNORD6 LNPK MAPK1 ZNF787 AGPAT2 RND2 PHIP ITIH4 TMPO ZNF701 PNKP CLDND2 SYPL1 NEB LIG4 SRXN1 PSMG2 CCDC81 SNORD67 SYAP1 EHHADH-AS1
SREK1IP1 MRPL48 MIR1229 SPOCK2 VWA8 ABR ERVK3-1 ACMSD CD164 ZNF180 MZT1 ZNF664-FAM101A PRPS1 DNAAF4-CCPG1 IGDCC4 CP PRSS12 KLHDC10 MICU2 SMYD2 ZNF587 PIK3AP1 PTS MAN1A1 H2AC13
TMEM97 LARP4 LYSMD3 CCPG1 CAPN5 CD79A CFAP221 SNORD51 ZNF678 RYR3 TPM3 ITFG1 HIBCH ZNF480 KLF4 ADAM8 H4C16 STARD10 MGAT5 ZBTB34 MIR25 PNLDC1 DCUN1D2 ZNF22-AS1 SAP25
CCDC61 NDUFB2-AS1 NDUFC2-KCTD14 PPP1R12C RABL3 GMNN BLOC1S5 GATAD1 TLE2 MGST1 NOM1 CRYZ XPA TPM3P9 CLU COL11A2 CREG1 TMX2-CTNND1 SLC38A5 STPG1 POP4 SYNJ2BP DPY19L4 ARL5A CATSPERZ
LOC100130691 SACK1E LOC100130357 ZNF765 CLTB TMBIM6 NSMCE4A ADH5 GOLGA7 OPN1SW FOXD2 TPRKB SOS1-IT1 TAF1B AUH LOC100506990 ASTN2 KLHL5 ABCC2 GSTK1 ALDH16A1 VCL MIR93 LOC100132272 NCOA4
LSR PLLP NFRKB ATP1A1 BORCS7 TMBIM4 ZNF776 NFKBIZ ZNF641 ABCG5 UGGT1 CDK1 NT5DC1 LAMA3 MYL12B SKP1 ANXA3 VWA1 SLC30A6 CIAPIN1 GSTP1 COL5A3 BORCS7-ASMT SELENOW TMEM87A
STRN4 H1-2 CRYBG2 NOMO2 GFM1 NDFIP1 CYP3A5 ATP6V0E2 ZCCHC24 ITGB7 SYNJ2BP-COX16 PRMT1 CDKN2AIP NCOA1 ADCY6 TOR4A SFXN5 PRKACB COX16 TLE1 GPR107 STX12 CCDC73 SMCO4 ENTPD7
GIPR HSPE1 KCNMB3 LINC01004 CLUL1 IQUB MGLL CILK1 ARPC1A ST20-AS1 GTF2A2 ZDHHC14 TSPAN7 SARM1 PNPT1 GCSHP3 FSD1L CEP76 LMBRD1 GATM SOX4 PTOV1 NR1H3 LOC728730 CTU1
C19orf48P GALNS SLC12A2 LACTB NFU1 FGFRL1 CMC2 SNAP23 DEPTOR CAPNS1 USP15 ATP2B1 HYOU1 ZNF222 MXRA8 TRIM28 EHBP1 PLCH1 TGFB3 RILP CTNND1 GCLC ZNF525 SRRM5 VCAN
FLOT2 ALG14 AKAP1 MCCC1 AAMP GRAMD1A SSBP3 UCHL3

Low expression (765):
BCKDK, ACAD10, C7orf25, MIR3911, SIGMAR1, SLC35E1, NUDCD3, PCK2, FAM220A, DCST1, IDH2, PARP3, SLC25A12, MYLK-AS1, EIF2AK1, GPAT2, FAHD2B, XAB2, GLIDR, MIR564, MANEA, STAG3L3, LRRC37BP1, MTURN, SLC7A1,
SH2B2, ZSWIM9, SLC41A1, NUDT19, ACSL1, WIPI2, OSBP2, CLMB, TRIM65, TASOR, HDHD5, RETREG2, RGS9BP, CSGALNACT2, CCDC15, TINCR, LAT2, ADCY5, TRIM36, METTL27, ADAM15, RIOX2, MPLKIP, FKBP8, POLD2,
RNY5, HHAT, THEM6, HLA-F-AS1, LOC100507460, LRP8, CFAP53, ZNF354A, TMEM42, CDK13, POLR2J4, KAZN, GPR146, RTL10, NLRX1, PLCH2, SLC35E4, PARD6G-AS1, FLJ45513, AKIP1, PMS2, SH3BP2, CFL1P1, PRPH, PGM1,
MKNK2, SUGCT, ZFP90, HACL2, CCDC191, CEL, ZSWIM4, SLC67A1-AS, MATN1-AS1, PNPLA6, BBS9, ODAD3, TTC21A, STAB1, PEX26, SATB2, RBAK, DNMT1, MAST3, SNU13, S100A2, LEKR1, BCL6B, C22orf46P, ARRDC2,
NT5DC2, CRYBG3, PCP2, SMIM29, GPHN, GTF2F1, RGS10, GJA9, MATN1, CCDC146, AMDHD1, CHAC1, SLCO4A1-AS1, ARL8A, EPOR, STX10, PLXNB3, ADCK2, STXBP1, COMT, CELSR3, AHI1, LOC100288181, LOC100507564, DDX11-AS1,
LOC283588, WHRN, JUNB, CC2D2B, ARL6IP5, IL15, RASA4CP, ZCCHC7, GET3, NCKIPSD, MRTFA, PFKFB3, OSER1-DT, TMEM51-AS1, CCDC112, TCP11L2, INTS3, MIR4743, MACROD1, PRKAR2A-AS1, BRD4, CIMAP1B, MAD1L1, PRR7, MRPL32,
LRRK1, EIF3F, GALNT18, UBE2D4, NR2C2AP, BNIPL, ELL, PTPRN, NAV1, RFC2, PPP1R9B, WDPCP, ESS2, POLI, C19orf53, TXNRD3, SLC9A5, RSBN1L, NAPSA, LRRC37A4P, PMS2P2, TRMT1L, DEDD, LOC100506257, TCEAL3,
SLC22A1, TCAF2, ADK, DNASE1L1, IQCN, KLHL12, LDHA, SEC14L2, TSPO, MIOS, MAP3K10, EIF3G, FBXL22, HACE1, CUL9, POLM, CDK18, APTX, KLHL7, PLP2, LIMD1, CRTC3, MTMR3, RNASEH2A, MYO9A,
GARS1, RARG, PITPNC1, FASTKD4, STAC2, FAN1, BTBD6, RHBDF2, TRIM9, RNF187, LIMK1, TOPORS, CCDC71L, TOB2, HDAC11, SBNO2, HERPUD2, FJX1, PTPN23, MAP4, TYSND1, SMAD1, IFTAP, LINC00921, HIBADH,
GPR179, MICAL3, MIR4761, LOC401320, PMM1, COLQ, NEIL2, LPCAT1, LIMD1-AS1, LY6K, DNASE2, FBF1, PMEPA1, EZH1, CSNK1E, GEMIN2P2, C19orf44, LOC100506023, POMZP3, DDX56, INPP4B, C19orf73, TRAK1, PER3, GPR62,
LOC440028, SLC67A1, PFKFB1, LHPP, CAB39L, HSPB6, UBA52, FLRT1, NKD1, RSPO1, LOC100507250, RFXANK, WDR90, MRPL17, LINC00471, SEPTIN3, WFDC21P, CD27-AS1, PRICKLE2, GATAD2B, PURB, PODNL1, ZBED4, ALMS1P1, HLA-DMA,
PDE4C, SFXN3, TAX1BP1, THBS2, ANKRD13B, CBX7, C11orf68, YBX3P1, EIF3D, TOM1, FAM161A, ZNF44, CTR9, CASTOR1, CNPY3, GGA1, AMPD3, PFKFB4, RCOR3, TRIR, OTUB2, LOC100506679, PLA2G4C, CD83, TTLL1,
LOC100506518, YWHAG, LOC100133091, LDLRAD3, SLCO4A1, HGSNAT, NUDT6, TRPC1, PPARA, STARD3NL, MAP6D1, HEXIM2, MINDY3, MIR4793, RAB26, THBS3, TRDMT1, DUSP18, CBY3, MRM2, ZNF562, ZNF12, MYO5A, HMG20B, ZNF862,
LOC642423, TMEM64, EEF2, ANKLE1, DGKA, STIM1, BCL2L13, CFAP263, PNPLA3, SLC4A8, UBAP2L, SUGP1, IQCH, EIF4H, GIT1, CCDC66, DIPK2A, BCL7B, FAM78A, SEPTIN7, GOLGA2P7, ELOF1, CSTF1, OCIAD2, PCAT6,
ALPK3, UBXN6, RNF144B, MEX3B, CYB5D2, OXCT1, ZNF799, MICOS13, SIN3B, DHRS4-AS1, LOC440300, MT-CO1, HMGN4, ATG7, SF3A1, ARPC4, DEAF1, MPV17, PACRGL, THSD1, TAFAZZIN, TUG1, PIM3, LOC100147773, THOC5,
PRSS54, MT-ATP8, C2orf81, ZNF337, EEF1AKMT3, C1GALT1, SRCIN1, EVL, HOMER2, POM121C, GPR68, MAP1S, BRK1, PPP1R3F, TNFAIP8L2-SCNM1, SLC29A1, TOMM7, SAYSD1, LOC100506379, ZNF490, SETD5, LIAT1, TIFA, USP42, DALRD3,
IKZF2, NR1D2, ENG, HSP90AB2P, GGCT, ZNF554, SCNM1, VDR, RANBP3, HOXA5, GCDH, ZNF699, KCTD18, AHRR, EBLN3P, AGAP2, KCNC4, UBTD1, ETFBKMT, HOMER1, FARSA, ST6GALNAC2, RANGAP1, ARHGAP5-AS1, CMC4,
TMEM9B, CDC37, F8, HERC2P10, CYP2R1, DNAJB1, WDR83, ADAM19, TRIQK, ZNF497, DDX49, CARS1, CD82, BMAL1, TMEM106B, TCF3, FHL2, LONP1, CBX6, SLC7A5, TPP1, TMC3, ABHD11, STAG3L2, SPIRE1,
SOCS2, LOC100652758, ZCCHC2, SPATA20, USP31, DENND6B, TCAP, STAM, PDCD6, CNTLN, AIMP2, LOC554206, TANC2, MMRN2, CHERP, NIT1, MAP2K3, FTCDNL1, LPCAT2, AP3D1, ATXN10, AGAP2-AS1, TSPAN33, P4HTM, RORA,
ENTPD1, DHRS12, HECW2, EVI5L, ABHD14B, ENTREP3, CCZ1, MOB2, YJU2B, MPL, RPS18, HLA-F, ELOVL5, CHIC1, TNFRSF11A, ASPHD1, ROBO3, TKT, RAD23A, ZC3H6, ARFGAP3, EPM2A, KIRREL3, AKAP8, SLC16A1-AS1,
CHMP5, POTEF, IL17RA, LAMB2P1, SNORA5C, WNT9A, VARS2, BABAM1, TBL2, BAZ1B, IVD, LYRM9, SLC25A37, GTF2H4, EPS15L1, KDM5B, DDB2, LINC01521, TRMT1, FKBP5, TTC19, SEPTIN7P2, PROM2, ZNF571-AS1, LITAF,
EPOP, ZDHHC23, FLJ37035, PMS2P9, LINC00663, TRMT5, BRAT1, XPC, BBX, C1QL1, CBY1, ZNF177, DAGLB, KATNAL2, MT-ATP6, RUBCN, CD27, TCP11L1, NDEL1, CLPP, XRCC6, RBFOX3, PARVB, ZNF815P, MLLT10,
ZNF589, GAB1, PIK3R2, LMOD1, URGCP, CAMK2B, ZNF747, ATP6V1B1, MTCP1, ATXN2, LOC283038, TREX1, ID3, RBAK-RBAKDN, CEND1, HPS5, CCDC124, CCDC174, BCAS3, RIC8A, TADA3, PSMA2, C11orf58, KCNAB2, NFX1,
DDA1, MIR210HG, LOC100507373, NUP98, ZNF25, ZMYND12, LINC01816, EIF4EBP1, VIPAS39, TIMM44, HNRNPCL1, SSH3, SAMM50, TICAM1, FMN1, PPP2R5B, BDH1, MSRA, SLC2A13, CIMIP2B, SLC25A51, FGF2, RNF135, MLLT1, GNA15,
YEATS2, URGCP-MRPS24, LOC649330, METTL23, PRCC, CA9, MAP2K7, IFT27, PIMREG, PES1, DTNB, RBM39, PRDX6, RFX5, TMEM192, CFAP206, CEP250, DENND2B, INTS6L, PSMG3, TRIM47, CCDC149, TMPRSS6, VAMP4, CD81,
NPL, MED26, SMARCA2, LINC01278, NUDT3, TRIM46, PPP4R4, NDRG4, LOC257396, CDC37L1, SLC39A3, MCIDAS, MSS51, PHTF2, PRR7-AS1, MORN4, ZBTB47, DDX19B, PDE7A, MRPS24, KRI1, SMIM45, NADK2, RPL27A, KIAA0930,
INKA1, GPT2, MIRLET7BHG, LOC171391, PRKCSH, ZNG1E, CC2D1A, ARHGEF6, DOCK3, PLCB4, TIMM10B, NUDT18, ARHGEF10L, ENTPD3-AS1, A1BG-AS1, IFT172, POLR3D, AP5Z1, TNRC6B, CNPPD1, GTPBP1, ERC1, LYSMD2, ARSG, COPE,
WIZ, LOC100506354, IRF5, DESI1, NAGA, ZNF503, PTGR3, LRFN4, SF3A2, RPL23AP7, PPAN-P2RY11, INHBE, RXRB, ZNF317, SCO2, VGLL4, PPAN, PSEN2, HMOX1, TAPT1-AS1, JAK2, SETD6, PLEKHG4, DNAJC6, ASB13,
CCDC30, CLMP, ALDH1A3, TNFSF12-TNFSF13, DDX17, MIR1915HG, ANKZF1, RUSC1, ZFYVE1, SYCE2, TRMT2A, ASIC3, CCDC85B, POLDIP3, FKBP15, MAP7D3, NR2C2, DOCK10, FBXO32, BTBD10, PDK2, RSPH3, MAPKAPK3, DDIT4, ARHGEF3,
NRAV, SSR4P1, USP13, ZNF672, NOD1, RPL3, HYAL3, MOB3A, USP21, TBC1D10A, ARHGEF9, TMEM134, DYRK3, RASGRF1, TATDN2, SEMA4F, SIAH2, DRC9, SPRYD3, TCEA3, MUC6, WDR6, BCL2, CYB5R3, UAP1L1,
CLTA, ZNF420, ANP32CP, LOC643387, SLC26A2, TCFL5, COX19, SYT12, FKBP4, ZNF185, DUSP7, DYM, GHRLOS, SUSD5, FTSJ3
